Organism: Homo sapiens
Source: Harmonizome dataset JASPAR Predicted Human Transcription Factor Targets 2025
Set type: transcription factor
Association: target gene-transcription factor associations predicted using known transcription factor binding site motifs
Measurement: association by computational motif search

Genes (2500):
H4C15, KRTAP2-3, OPN1MW3, CDH15, H3C7, MS4A5, AFDN, FAM25G, NOL6, KRTAP2-2, AZIN2, LILRB4, APOBEC3C, FAM236C, BPIFB2, SPTLC3, PIKFYVE, SLC25A15, TIMP4, NMS, PSG8, CILP, ENTHD1, OR9A4, SGK3,
KRTAP10-11, PSMA4, TP53INP2, SFTPA2, SCGB1A1, MSANTD3, TEKT5, CELA2A, SPATC1, RIMBP2, IFT81, MMP26, PPY, CEACAM21, NLRP2, APOBEC3B, CTAGE1, OR1J1, TBC1D3G, KRTAP5-7, MPZ, CD200R1, KRTAP5-2, ASPSCR1, S100Z,
RAD17, PMP2, OR52B2, ZFP37, PRPF38A, KANK1, FXYD2, ZNF83, CDH19, RGPD2, TMPRSS11F, MYOCOS, NDUFV1, C2CD4A, HMHB1, LILRA6, ARPIN-AP3S2, SLC25A6, ZNF229, GBP6, NPPA, OR4X1, IL9R, EIF4A2, RRP1B,
IFTAP, PITRM1, NAP1L2, PCDHGA5, OR4C45, EMP1, IGFL1, ZNF547, LINC02268, ARIH1, SLC31A1, GNPDA1, NANOS3, RNF212B, CD70, SLC36A2, APOL4, CXCL10, POTEF, TEX13C, KCTD18, MRPL37, CYP4F11, LCN9, NTNG2,
PMPCB, XCR1, NDUFS2, BPIFC, H2AC11, SPEM3, LIPE, OMD, BTBD19, PRPH2, SEC14L1, HMCES, GPR15LG, SULT1A3, ASCC1, GPX2, SCYGR6, TRMT61B, ACSBG1, PNKD, CXXC1, LCE2C, FARP1, FPR2, MRPS35,
DUT-AS1, ALOX12B, SLC28A1, TRIM6-TRIM34, PNLIPRP3, LGALS7B, LGALS9C, RNLS, MLIP, XAGE1A, CD68, PF4V1, MPG, ZNF705A, NKIRAS2, ZBBX, POU5F1B, TBC1D3I, ACY1, AGXT, CCL2, IDH1, ARHGAP33, NTRK1, FIGN,
OR10X1, PRKAB1, P4HA3, GBP2, DTD1, IL36B, IL10, ELF5, RBL1, JADE1, LY6K, SLITRK5, SOD3, EQTN, SMARCAL1, TOX4, CLDN16, GOLGA8K, DSCAML1, TECR, FREY1, RHOJ, PDZK1IP1, KRTAP15-1, PGA3,
PGA4, PGA5, CUTC, LHFPL5, FCRL5, SNRPD2, AGBL5, SPINT4, MTMR4, CYGB, MIA, PRR20E, CST2, PIK3CG, ASCL5, MILR1, RNF7, CASP14, GSDMB, SOAT1, MYO7A, CD22, MAP4K2, TNS4, NAMPT,
EEF1A1, CST4, CTAGE9, SH2D1B, TRPC6, BANF2, ABCA13, IFI35, GAPT, RNF148, TMEM213, IMPA2, CTAGE8, PDGFRL, EMC4, LGALS3BP, CES4A, OR4F15, LY9, DDX18, BOK, LMO7, PRAMEF18, VIT, LGALS3,
ILF3, INKA1, SLC35G4, IFIT1, HAVCR1, PTGER1, MCMDC2, MAP3K7CL, LGALS12, AADAT, KCNG4, HLA-DOB, DDX60, CDC14A, LARP4, FBXO3, YJU2, KLHL36, ABHD16A, OTULIN, SLC3A1, CC2D2A, DRICH1, OR52R1, AMOTL1,
ANKRD65, SELENOV, DNPEP, UCHL3, COMMD6, FKBP15, ALG10B, HLA-E, CD33, SERPINA9, OR4D6, AADAC, KRTAP12-3, ZC3HAV1, VAPB, GADD45B, KRTAP1-4, KPRP, CST7, MED28, DYTN, DST, ERCC1, NECTIN4, BAZ2A,
GABPB2, IL13RA2, PPIP5K2, GIN1, EBNA1BP2, CD1B, BRIP1, RTN4, TTLL10, DUSP13B, F2RL2, LUZP1, CSF1, USP45, IL20, SFTPB, REG3G, OR14A2, IQCF1, TAFA5, ZNF486, MX2, ODAPH, CSF1R, HLA-DRB3,
WWOX, ADH1A, EFCAB13, PCDHB7, ZNF185, SH3D19, CEP44, RNASE12, CNOT6, BNIPL, HOXD11, RBSN, SDR42E2, LCE2B, PGAP1, BZW1, LRIG3, MYG1, INF2, LIMS3, ITIH3, LCE2D, NOP2, HESX1, SPDYE1,
EGFL7, SAP30, RNF141, CEACAM1, BPIFB4, NMUR2, OR2B11, SULT1A4, OAS3, ADAMTS12, ECRG4, SSH2, CXCL8, COA6, OR8D2, DPH3, OXNAD1, SNX10, CRLF2, KRT36, CAV2, KIR2DS2, NDUFA2, PFN2, DYNLT4,
USP38, ITPRID1, GLDN, IL1R2, SLC22A6, MPV17, ARMC5, ANAPC15, PCMT1, CD209, OR56A4, MMP9, SHOX, PRDX2, THSD8, CSNK1G3, ACP5, DUSP21, ZCWPW2, SLC25A18, KRTAP6-1, PPAN-P2RY11, TNFSF11, ULBP3, PLAAT4,
RND3, ZNF440, NOX1, BZW2, KAZN, CPNE2, ZNF574, AHRR, CHI3L1, GZMB, CCL5, FAM180A, SNX13, CRIP2, RBM15, ADH1C, HLA-DMB, VPS72, HSPB3, CAPN2, RAB5IF, OR9I1, CFAP73, CLN8, DPRX,
PLEKHF2, GATB, RNASE1, TAS2R39, WDR90, ZNF212, AGTR2, FXYD6-FXYD2, FAM240B, HEPN1, GOLGA6L22, GOLGA6L25, TMIGD3, SOX7, CSDE1, MGST2, BPIFA3, COLEC11, APOBEC1, GIPR, ACCSL, CABP5, ACD, PDCL, KBTBD6,
AKR1C1, CXXC5, SLC47A2, VAMP7, PLGLB1, MCTS2, KCNC4, TMEM144, AMN, TNFRSF13B, TPM4, NRIP2, SLC22A12, OR6K6, MYH16, SMCO2, AHSA1, VIPAS39, ETDC, LYPD6B, PAGE2, ADGRV1, SLC22A11, ANKRD20A1, ACTL8,
SRI, DNASE2B, IL36G, PSMB5, PRKCSH, ATP6V0E1, MBD3L2B, CA14, HDX, INO80B, SCGB3A2, ADAMTS4, ZNF391, OR2A1, PAEP, PEX11B, FRMPD2, EPX, CXCL9, THRSP, GLRX5, DPM2, BAIAP2L2, CD300E, HARS1,
ARHGAP19, CA5B, HBZ, TOM1, S100A5, LRRC10, CARD16, CLDN1, CRYGB, CEP295, RAB2B, CD79A, CWC27, ZNF770, GOLGA8R, GOLGA8O, LHB, ST6GALNAC5, CCDC73, PLPPR5, GSTM4, ANKRD30B, CLDN2, SMOC1, MFAP2,
STMP1, GOLGA6A, FKBP4, UTS2, OR13H1, FCRL3, PDIK1L, SLN, TAS2R7, RGL4, PRAMEF26, TACO1, POC5, SAXO5, SLC25A26, MAGEB6B, LCP2, ZG16, AKR1B10, SCGB1D1, FUT3, RB1CC1, PANO1, CD300LB, RBM14-RBM4,
OPCML, GPR107, SRFBP1, FHL2, NSD1, KNG1, IVL, TGFBR1, PPP1R27, LILRB1, CFHR5, EPGN, RPS20, LRATD1, CNDP1, PRIMPOL, PRDM1, VMA21, KRTAP5-4, SFTPA1, STAB2, N4BP1, SPDYE8, UNC13D, DYSF,
OR5BS1, MAVS, ATAD3B, PTPN1, OAF, SLC16A12, NWD1, BATF2, PRKAB2, CCDC141, FLRT3, OR10S1, LELP1, CHURC1-FNTB, PIWIL3, DRC1, MAGEA11, IFNK, PGLYRP1, CST5, TFAM, ETHE1, LCE1E, OR10Z1, SPDEF,
FMC1-LUC7L2, CATSPER4, CTAGE6, STON1-GTF2A1L, PHF20L1, OR52A5, CCDC12, IGHMBP2, MRPL21, KRTAP19-4, SLC61A1, CDH18, IL17RB, UGT1A7, CSF2RA, THEMIS, SEMA6C, RGN, ZNF562, CACTIN, FICD, AADACL2, GCSH, SNX1, CIAO2A,
MTNR1A, WFDC10A, SPNS1, KIAA0408, DAND5, PROK1, HPGDS, SOX10, OR10G3, SLC35G5, FCRLB, KCNS1, PRAMEF19, STRADB, MUL1, CD163L1, SH3BP1, DOCK1, SLCO2B1, OR51D1, USP26, SPSB2, XAGE2, TMEM17, MROH7,
OR4F17, TBC1D3K, TBC1D3E, ANKRD40CL, OR6T1, CIROP, VPS37B, OR2L2, UBALD1, NAT8, PRLH, ZNF793, PROCR, BLID, CHRNA1, RBM44, CYP4A11, PLB1, NLRP3, GNB5, ITM2B, DEFB103A, SAPCD1, RPL29, OR10G6,
ZNF280A, GALR3, ZNF771, GGA1, NDUFS7, SP8, SLC46A1, TF, MAP7D1, CRACR2A, DOCK9, ANXA6, KRTAP13-3, LYG2, DISP3, PRSS54, GINS3, CST9L, CA3, AARD, ARHGEF37, DLEC1, RPL14, ADGRL4, ERN1,
IFITM3, EPOR, NEDD8, NEDD8-MDP1, PREB, HM13, NCF2, TRIB3, TRA2A, IL31RA, ASMT, PXDNL, PNPLA6, ALKBH1, SLIRP, WFDC6, LAMTOR3, NSFL1C, GUCA1ANB-GUCA1A, OR2T3, FGB, ITLN2, MRPL33, LSMEM2, NBPF4,
EBLN1, SLC17A1, OR14L1, F5, TLR8, CXCL5, SMCO1, EXTL1, LYRM9, TMCO6, SCGN, UBXN10, MANBAL, MARCHF11, ACRV1, GRHL3, CCNI2, ZNF875, AKAP7, ATP1A4, ANXA10, SAC3D1, ADGRE1, DVL2, LY6S,
LGI1, ZBTB47, FANCL, MRAS, RGPD1, GBP5, MITD1, MRPL30, STH, TRAIP, CD244, NPIPB8, ABCA6, HID1, TPST2, HMGXB4, NPL, LRRC71, KRTAP12-1, ZFP14, CIPC, SUPT20HL1, BYSL, MED20, KIF22,
SACK1D, VMP1, SERTAD3, KIF3B, PSG3, PCF11, HECTD2, PRP4K, BDNF, RPL10L, HBD, CEP126, CSP2, DGLUCY, ERVV-2, BRINP3, STK38L, RNF223, TAS2R13, LMO3, GSTA5, TGOLN2, SNRPA, PDE6H, PEF1,
SYT4, CTXN3, ERCC6, C1QTNF2, METTL2A, ZNF160, ALPP, CREB5, PLEKHS1, DIDO1, COL26A1, DPEP1, ERP29, NOX3, OR4C16, OR13C5, NTMT2, LAMB4, KRTAP4-11, CRIPTO3, IP6K1, NUFIP2, AFF1, DPEP3, DAZL,
SGCA, NICOL1, TLE4, EED, HSD11B1, SERINC2, YIPF1, ODF1, OR51F1, MAPK4, MRFAP1L2, ZZEF1, MSTN, KRTAP4-8, TNS1, CNIH4, RFLNB, DDR1, PM20D1, SNX16, TREML4, TUBB, HYAL4, ZNF808, TUBB3,
TRIM5, OR56A3, SOCS4, PYDC2, CLDN15, TMT1B, CAPN7, CD84, ZNF138, ROBO4, PARP4, MXD3, AMPD3, TBL1X, OR1N1, MAS1L, PPEF2, CHGA, HSPA9, GBP7, OR2T8, PHLDB1, ARHGAP24, BLOC1S2, SLC13A4,
STATH, PTP4A2, LTC4S, REELD1, PRR13, CADPS2, GLIPR1L2, RNF225, MPP2, SOX30, BCR, AIFM2, GRAMD4, TRIM64C, VASN, SDF2, CPAMD8, FHIP1A, APOC1, ZNF22, SBK3, PALLD, PABIR1, SLC66A3, ASB1,
MOCOS, TAF1C, MLPH, NPIPB9, LSM10, GABRA2, OR11H6, EVI2B, PLAAT2, TESK2, SEPHS2, FMO3, KRTAP12-4, POLL, KRTAP6-2, SLC52A3, TALDO1, FBXO8, CD160, TCTN1, CDC42SE1, GSTM5, DEFB104B, DEFB119, SCN7A,
TMEM204, MUCL3, SPDYE2, SLC35F6, CENPA, ADO, TTPAL, CHD9NB, NCAN, SEC24C, FGF13, LGR6, VAC14, CFAP107, GDF2, TNF, VIPR1, OR10H1, FIGNL1, CCDC160, IMPA1, STK25, MAGEB18, POLR1B, GIMAP6,
CSDC2, RPL23, DNAI3, HNF1A, GLIS3, H2AP, IL15, CCDC186, DDX42, LORICRIN, EIF3I, LCNL1, HRCT1, HPCA, P2RY2, ABI2, SCN2B, FCF1, AREL1, LTB, SPDYE2B, ANGPTL8, TUBA4B, OR10P1, PSMD12,
SIGLEC16, PLPP5, CIBAR1, MT2A, C1D, ACOT9, MRC1, FUBP3, OR52E5, TOMM5, SCYGR1, NMNAT3, GNL3, ST3GAL4, S100A6, ZNF280C, NAA16, OR10H4, TMEM91, NKIRAS1, AKAP4, RAB43, CASC3, INSRR, DLC1,
ST18, ZNF12, MDFI, KLRF2, TP53BP2, SCG3, RPS3A, ATAD5, USO1, PLAAT1, SETSIP, WBP2, BLVRA, PADI4, AP5B1, ITM2C, PPIL3, VPS41, PFKFB4, CRYAB, CLDN19, ECHDC2, SYCP2, ABCC1, PNRC2,
ADORA3, NUDT15, SUCLA2, ATP1A3, SPDYC, DDX1, ARHGEF26, CDC45, UFD1, PMCH, GUSB, MDK, CRYBA2, IFT74, ACSF3, PLXNB3, CHAMP1, PCGF2, GSTM1, CCDC50, PTPMT1, SPDYE18, OXER1, PAG1, ECSCR,
BCAS1, CLCN1, LHFPL2, MAGEL2, INTS15, MRPL45, VPS28, SMC3, PCNX4, GARIN2, MNAT1, PROSER3, HSPB6, ZNF516, TAF1B, ZXDB, RCAN1, HOMEZ, GBA3, GOLGA8G, SST, CCT6A, FAM86B2, FAM86B1, SLCO6A1,
FAIM, HAO1, KRT4, UCN2, CCL24, RBMX2, PDE4C, STXBP1, SNRNP35, UBA5, SLC25A17, LIPG, NR3C1, MYL5, FYCO1, FOXO3B, ASIC3, CNGB1, QRFP, PTPN23, CCDC191, BCL2L2, KRTAP5-11, CYP4F3, RNPEP,
RIMKLA, PGK2, LRRC70, OR10G7, NECAP1, STRA6, S1PR4, LMOD2, GK5, GPR88, PRICKLE1, UBE2C, ZNF862, PHYH, DDOST, SLF2, CIMAP1C, MS4A12, SNORC, RDH13, DEFB4A, LRRC2, CLCN3, NEK1, ZNF479,
CDK15, PP2D1, SIAH1, PYDC1, TGFB2, ASB9, LPA, ETV1, COX19, MPHOSPH6, TMEM260, ZBP1, PBDC1, SH3GLB1, DUSP12, TBX22, TMEM86A, CPNE9, CLASP1, COX10, TREM1, OR4B1, HELT, TRPS1, CALN1,
NFE2L1, CTR9, USH2A, TBC1D21, AANAT, IL32, AK2, LPP, FCAMR, KCNA2, APOL2, SFT2D3, CORO1A, CNOT2, PTMS, VTA1, CHRNA2, LRRK1, MED12, SMARCAD1, IGSF9, FAM81B, AFF3, DEFB103B, PRLHR,
PDPK1, MRGPRX2, ZNF679, GSTCD, KBTBD7, ETS2, SNPH, MRPS34, ADCYAP1, NLRP4, CCDC70, COQ10B, C1RL, PMM2, CRYGN, NDUFB9, SGPP2, TBX1, DENND4C, CXCR5, TBC1D3, TBC1D3B, SPANXD, PLPP6, TMEM138,
FCN1, EIF2B3, GALNT11, PABPC1L, HRH4, SLC6A18, ENPP5, CDK3, OR2B3, CNPY2, TRABD, TSPAN4, CCDC15, HTATIP2, KRTAP10-12, CRISP3, OR51G1, RAB19, SLC13A3, BMAL1, AOPEP, MAPK13, GTF2IRD1, ATP2C1, VNN2,
C8B, LENG8, NANOS1, GPR158, MYOM2, OR5B17, FAM177B, TASP1, SSBP3, GPC3, GABRG1, NXF1, SPRR1A, LAPTM5, SYNE2, APPL1, H6PD, COX18, TIMM13, SELENOS, HEATR1, WDR82, MAPRE1, SHISAL1, EZHIP,
SPEM1, CAPN3, ARHGEF7, NOCT, CCDC81, DQX1, TMEM39A, POGLUT1, HTR2C, FGFR4, XIRP2, LRRC72, SPMAP2, TACC1, TAF9, AK6, KLF15, CD44, RAB36, GNE, ZNF488, GIMAP4, PCDHA6, RIPK3, GLS2,
MT1B, GUK1, ZNF510, SMIM10, OR8G3, CDC42EP3, RNF133, ERN2, HNRNPAB, OR9G4, MOB4, KRTCAP2, LAMA4, ALPK3, DCSTAMP, DNMBP, CEL, LETM2, ACAD9, CLCA2, KDM8, G6PC2, RPS14, TRHR, AWAT2,
CLDN18, ZNF165, ANGPT1, MRTO4, EMC1, UBAP1L, LDLR, ALKBH6, KCTD17, LIFR, OR2AG1, RAB12, DAW1, OTOG, KCNS3, DRAXIN, SLC51B, OR5K4, TMEM254, PARP12, RFC5, SNAPC3, FPR1, OVCH2, SPAG11B,
SAA2, NUB1, MAPKBP1, EIF4B, PLCD3, MUC6, PPP1R9B, FLT3LG, OR7E24, FCGR2A, PTPN6, GCC1, RCC1, GLIPR1L1, SLF1, CC2D1A, MARK2, CXCL17, PCNA, CDS2, CEACAM16, DNAJC6, FYB2, OR52B4, PARD6A,
STARD3NL, EPHA10, F8, OR8B3, LILRA5, CD99L2, PTGES, SIGLEC7, OR8A1, LSM3, FRG2B, FRG2, SPATA31G1, ENDOU, TEX50, OPN4, TUBAL3, CENATAC, ERI3, CLCF1, ADAM28, TMPRSS2, KIAA0825, UCK1, TMEM184A,
EIF5AL1, TBC1D26, ZNF736, RPP30, CD226, CHST5, SLC7A2, GLYATL1B, GK2, GGT6, PLXNA1, HAUS5, ZNF557, MBD3L3, MINDY4, MYO1B, MAGEB3, TYK2, PTPRB, PSMB2, APOC3, UBL7, MDM2, NUCB1, SLC6A12,
TMEM265, CCDC134, RBM4, HNRNPR, ABHD1, CCDC185, TET3, PIGN, SCAMP1, HPX, CFAP91, GRIFIN, YTHDF3, OLFM1, ZNF620, ZNF619, PPP2R5D, IL24, SPTBN4, NRSN2, GMCL2, SRXN1, TRIM31, SYT12, ABCA5,
GCNT3, THOC6, SEC22B, GPR32, OSBPL2, ARAP3, OR2A2, ATP11C, NPC1L1, COX14, ARG2, PLEKHO2, ARHGEF9, GLT6D1, LILRA2, UBE2E2, GLYCTK, SAMD4B, GMFG, NUDT12, GRAPL, BAG2, ZNF397, SYNPO2L, TNFSF15,
CAND2, POU5F1, DCUN1D1, MYOZ3, SCARA5, RHOBTB2, MCM6, TNFSF14, REG3A, PZP, NACA, SLC33A2, TIGAR, STK4, CHMP5, CFAP77, POLR1H, PPDPFL, GFM2, NSA2, CBLN2, ZAP70, TCHH, CDK16, SLA2,
SDF2L1, CNPPD1, ZNF358, NODAL, OR13A1, PLEKHM2, OR4K2, CD40, ESR1, APOBEC3H, S100A14, SPINT1, ZNF792, TBC1D28, HYAL3, NAA80, UHMK1, ZNF93, OR51E1, RNF186, NMRK2, FANCG, TOX2, DCAF10, RBAK-RBAKDN,
ZNF441, TEX51, ACSBG2, IL13, UGT1A5, KRT85, AHSP, PRAMEF8, TBCEL, LINC02854, SMIM9, FYB1, KCNIP3, PCDH17, BTN3A3, TMEM205, ZNRF2, CACNA1D, TSGA10IP, CSF2, B3GNT5, STYX, BLK, PRR16, TRIM38,
RUNX1, ZSWIM2, KRT38, CHI3L2, QDPR, RNF123, ALKBH7, COX6B1, NRK, OR7G2, COASY, CDCA4, MYOF, PNPLA1, ESRP2, FANCD2OS, OR4N4, OR4N4C, NAALADL2, MRLN, PCDHGC5, TRIM64B, GJB3, DUSP19, NDUFB6,
TMEM14C, FAM151B, UMOD, GOLGA6D, GOLGA6B, TMEM150B, MAP4K3, ATP5IF1, PRDM13, LY6L, TRIP6, POMGNT1, CALML3, GLO1, BUB1B-PAK6, DEFB105A, SPRR3, H2BC4, ZDHHC18, RABGEF1, LRRC10B, DCAF5, FTCDNL1, DDX60L, DCDC2B,
OTUD6A, SLC27A4, GAS2L2, MYL7, C5AR1, EML1, GASK1A, ZNF260, VWA8, GAN, LRIF1, NCF1, ZNF215, BRINP2, GZF1, TMEM109, TMEM145, DCAF12L2, SIPA1L2, VWC2, LEKR1, MAN2A1, POLD1, PIF1, LILRB5,
PRPF38B, KCTD2, AGXT2, PNPLA2, CCDC63, ZNF90, RPH3A, OR7A10, PCMTD2, TSHR, TLK2, MYO1E, SUV39H1, TRIM22, ULK1, HCN3, LEMD1, CPSF7, SDHAF2, AFF4, VN1R5, SURF6, ART3, MLH1, CD27,
CCDC32, GABRB2, TSPAN32, OPRM1, LYZL1, DBNL, CLOCK, ZSCAN5B, PPIAL4E, LARP1B, TMEM186, COG1, KCMF1, NEFL, KIF20B, PRPF19, OSBPL6, CLSTN3, MRPL35, SCIMP, OR51A7, LARP6, KCNG1, DCP2, PHGDH,
ISCU, NSMAF, BHLHA9, PDE2A, ATP1B4, MUC2, EXOC3, HGD, KRABD4, ATAD2, WDR49, ZNF821, PDE7B, RPS24, MEI1, NR2C2AP, OBP2A, SLC11A1, OARD1, TMEM239, COQ4, ELP3, ERCC5, ATF6B, CYP7A1,
TPTE2, CNTN5, HLA-DRB5, RCC1L, PCDHGA9, RORA, CSNK1A1, GSTM3, FABP9, DPH2, HERC2, FOXK2, MRM1, MSANTD3-TMEFF1, CYP1A2, PMM1, TSR1, ATF4, MTRFR, NTN3, GUCY1A1, RABIF, PDSS2, CEP112, ZNF714,
NPIPB15, LIMS1, ZNF211, SET, SPSB1, NOP56, KLKB1, ALOXE3, HNRNPA1L3, ADAT1, GPR83, KRT34, LAX1, CFAP300, DDTL, OR52P1, ATP2A3, AOC3, CLDN12, MTMR6, RFX1, WDR64, LY96, ZNF675, OR10G2,
IKBKB, PABPC5, CLCA1, PLEKHM1, PPP2R3C, RUSC2, SLC25A41, OR8I2, PGLYRP2, IGSF22, GGT1, AGAP1, MYLK4, PRAMEF4, ASH2L, ANAPC7, RUNX2, MEMO1, FOLR2, ZNF429, NASP, URAD, ZNF3, LCAT, CEP89,
NOP14, GRK4, SLU7, PTTG1, MEX3B, MMP27, RAP1B, NKAPD1, APOBEC3G, BCL2L12, OCA2, AP2B1, ABCG1, CRY2, OR6C70, SPART, NACA2, SLC25A22, ZCCHC9, AIMP1, OR2A25, RANBP6, EOLA1, ACKR1, SAMD11,
TTF2, OGDHL, C1QTNF9, DUSP22, DMRTB1, ABCB6, RLN3, DHODH, WBP2NL, PCDHA2, KRTAP13-1, SPMIP9, NCAPG, SUN2, DNAL4, MYBPC3, CCL3, JCHAIN, ACTL6A, PTH1R, ZNF485, AMFR, MIER1, RHOXF1, DNAI4,
LGI3, PQBP1, TNFAIP6, ZNF615, MRPL13, GMPR2, EEF2K, REDIC1, PPP2R2B, NPIPB6, ERVV-1, SLFN13, PROX2, TVP23B, PRB4, CLPTM1, ANXA1, CALHM5, ASB16, SLTM, CPOX, LDHA, KLHL38, PCDHB3, KLRK1,
NSMCE2, WASHC5, DNAAF11, USP20, COPS2, ZSCAN5A, PRKD2, ASCL4, AIF1L, CLU, DPCD, SOWAHC, SEPTIN10, PRKAR1A, NLRP6, LCE3C, PCSK1, GNA12, POLR1F, COL9A3, OR6C3, KIR3DL1, CDK19, PWP2, PRPS1L1,
NLRX1, ALDH4A1, LLGL1, IKBKE, UBA3, TSR3, GNPTG, GAPDH, PCDH11X, PCDH11Y, SLC9B1, NECAB3, MYBPH, ADH5, CDK11B, LYST, LCE4A, CHRDL1, METAP2, CKS2, TBCK, TOP6BL, DEFB108B, OR51T1, MAGEB17,
SPMIP6, SFT2D2, NAV1, CFAP45, KIF11, IDE, DNAJC19, STOML1, PML, H1-1, ABRAXAS1, SCPEP1, PAFAH1B1, IRAK3, AKAP14, MTRF1, FBXO22, RRM1, CHRNA9, GARIN1A, DHRS7C, MTA2, PPP3CA, RAB7B, GSTO2,
LRRC61, RANGRF, OSR2, LRGUK, A2ML1, MICU3, LY6G6C, HOXA2, LYG1, COL1A1, TAAR2, RGS3, CLCA4, RABGGTB, KRTAP9-3, SCYGR7, NEK10, CRK, LYSMD3, ATAD3A, PLIN4, BICRA, LRRN4, SLC19A1, SLC5A11,
M6PR, VIM, EMCN, FAIM2, DES, CEMIP2, WDR3, R3HDML, CLIC3, XRCC4, TMEM167A, EEF1AKMT1, CYB5R2, AP1M1, SQOR, HAUS4, ZDHHC9, LAIR1, UGT2B15, EIF2S1, CMA1, ZNF282, CCL26, CDK10, GP5,
MSL3B, ADGRE5, KRABD1, MOGAT1, RNASEH2A, WFDC5, MYO18B, SDR9C7, SPAG1, RFXAP, TUBA4A, ZNG1F, OFD1, ZNF491, RIN1, MAPK14, APBA2, ACOT6, ATP6V1F, FAM185A, ZNF829, ZNF568, KAT8, SRSF5, LUC7L2,
POLG2, CRTC2, MS4A3, PRKD1, SCN4A, PRAP1, EHBP1L1, P2RY4, PIK3R4, ZBTB42, KLK12, MEGF6, OR8K5, SMARCA2, GAREM1, ACYP2, OR5L2, NDUFS6, SPMIP8, KRTAP19-6, SULT1C4, CETN2, NSDHL, MRPS11, MRPL46,
COL5A2, CLDN11, GGCT, PSMA7, KIAA0040, P3H3, PPFIBP1, EID2B, DDX56, STMN2, GTF2H5, SERAC1, FBF1, PSG9, ANXA9, RTP2, KRTAP9-8, KRTAP9-4, RHOD, AIPL1, PLEK, EIF2S3, SLC4A9, ADH1B, OR10A6,
GOSR1, GRINA, OMP, IFI16, ZNF727, PROC, SPATA12, SPANXN2, MGAT5B, BAHCC1, GOLGA8Q, IFITM10, TNNI3, GDA, GKN1, PSMD11, TNFRSF10D, NUP214, TTLL7, SLC22A10, LGMN, RIMS1, CBFB, ZNF831, GML,
RBM33-DT, AQP10, TMEM252, TMEM169, IL17D, TANK, CNDP2, DPP6, KLHL10, RBM28, MEA1, TPPP2, CCDC152, VPS11, EEIG2, DVL3, KLHL31, SOS1, IDO2, GLIPR1, KRTAP21-2, PKHD1, SMIM32, SH2D4B, TNRC6A,
DPP7, IPO7, HCAR3, FARS2, LYRM4, SH2D3C, IL17RC, XYLB, MRPL19, EDN2, RHNO1, MYO15A, PKLR, CNOT9, FXR1, PDE3A, CCDC27, OR2H1, OR11A1, STARD9, PBOV1, MED9, ACTR6, CD1E, ADRA1B,
SUPT6H, CYBB, TOR1AIP2, SHBG, PRSS2, CDH10, OR4A5, GGT5, ZNF804A, GLYAT, PCDHGA3, TMEM192, CAPSL, ZGLP1, OR4D9, CMTM5, AVEN, DNAJC5B, ENTPD5, ODF2, COPE, BBOF1, KRTAP12-2, SYDE2, DPP8,
DXO, TBCE, TECTA, OR6K3, PLSCR5, WDR19, GPIHBP1, RCOR2, BOLA3, HAL, ADGRG3, CBLL1, KRTAP9-2, NXPE3, TEX101, SFXN5, OR4E1, USP43, GTF3A, FABP6, EPSTI1, ICAM2, METTL2B, KLK2, CREM,
SGTB, ZNF563, RHOH, TMEM100, SMIM36, EXOC6, LIPK, CPZ, RCE1, PLAC8L1, ATP7A, PGK1, PRMT6, DHX58, IL34, PRELID2, STRIT1, PEX19, IQGAP1, VAMP8, SEMA3D, ZNF548, OXA1L, ZFYVE26, CHRNB1,
MS4A6E, SLC38A10, OR13C2, CEP85L, RTF1, FGGY, GLRX, TLL1, H2BC12, H2AC12, IGSF11, VWA5B2, TEX55, DYDC2, ATG7, MRPS33, SPON1, UBE2L3, VASH2, GRAMD2B, HLA-DOA, CCDC86, CYP2J2, TPPP3, GAR1,
MMP1, SDHA, CCDC127, FHL5, CATSPERT, OR2A42, RNF13, GARIN1B, OR13C4, ECE1, SPG11, CDH23, FGD5, TKTL1, ARFGAP3, NPIPB13, USP18, PTPDC1, CFAP221, OR1G1, GNAI1, TMEM87B, ITGAE, PCDH10, OR5M8,
RNF182, CLVS1, GASK1B, PAX4, PSG5, OR2I1, VDAC2, CGNL1, PIK3CB, FAM149B1, ZIM3, DCAF16, RIN3, SLC38A1, PHLDA3, PCLO, GABPA, TCIM, AKIRIN1, IKZF3, RPS6KA4, TLX3, HECA, NOMO3, GOLT1A,
OR51L1, AK8, PRRT1, SLC25A3, OR1L4, DPEP2, ESM1, VSNL1, SCN3B, KRTAP10-7, SOX4, NKX2-3, RCAN2, DDC, SLC25A21, TAMALIN, MREG, TREH, MED7, XRCC1, SPATS2, TULP2, TRAP1, PTRH2, ZNF197,
MND1, ARL6IP6, RAB6D, SIM2, BEST4, PATE1, ZCCHC18, AMZ1, CAMK2N2, CHTF18, CDK11A, HNRNPCL4, RBBP5, RPS4X, TEX44, OPN5, TAS2R8, HAVCR2, ITK, CLEC1B, TAS2R3, ALG6, ZNF473, GRHL2, FAM240C,
APPL2, LIPT1, TSGA10, SLX1A, SLX1B, MAOB, AGBL1, WNT9A, TIMP3, KANSL1, ABHD14A, LCN2, GFRA4, SLC6A5, GC, GOT2, BPHL, HSFX2, CALD1, KRTAP19-7, OR2V1, CACNG6, NOX5, ZNF439, MEPE,
H2AC19, VWA5B1, IL1B, PTRH1, NTAN1, ERCC6L2, LMTK3, TRIM26, NDUFA12, ZNF81, POLA1, IL3, GTF2E1, ZBED3, USB1, GJD2, CNTNAP2, DLK2, EVX1, TNRC6B, SLC7A7, MRPL52, POF1B, RNASE9, KXD1,
REPS1, SLFN14, AP4S1, SPMIP1, LSG1, TPRG1, CYB5D2, LSAMP, MDH1B, GUCY2F, FASTKD2, OGT, UNC93A, ZNF234, TMEM37, OR10A2, LY6S-AS1, DCAF4L2, KCTD13, WASH8P, OR5AP2, KIRREL2, CFAP61, EYA4, TJAP1,
TMEM35A, IFI30, AGO2, ZNF226, PTPRQ, SARDH, CR1L, RELL1, CASP1, ITPR1, ZNF630, DDX59-AS1, TAS2R20, ADAM15, RNF128, TXNDC2, LIPH, FAM47E-STBD1, FBXW10, CBX1, AP3S2, SNAPC5, TMA16, SLCO1A2, ZNF823,
ZNF605, CHFR, NXF3, RAB27B, DEFB4B, MBL2, OR51V1, RAB3GAP1, GOPC, EFCAB3, UNC13C, ZNF469, FBXW12, NDRG4, NLRP10, SPATA31E1, MIER3, COPS7A, ORAI1, NLRP9, SERPINB8, KIAA0232, POLK, POLR2M, BTG4,
DSPP, WDR41, KIF2A, RNASE3, KISS1R, DEFB114, MAFG, IL7R, TPSG1, RESP18, ZNF474, ZNF475, BEND6, SLC6A4, OR7G1, TEX19, CLCN4, CCDC190, NUDT10, ACTL7A, DUSP13A, PSMA5, LAMC1, GPR148, CLIC2,
CFAP90, MID1IP1, SGCD, CTSF, KIF21B, KANTR, LRRC74B, GSTP1, PYROXD1, RFFL, NUDC, GPATCH3, EXOSC6, PFKFB2, KRTAP10-2, MAN2B1, WDR83, METTL6, TTC12, RABEPK, ETS1, ATL1, U2SURP, SMIM20, DGAT2L6,
PLA2G6, NAPSA, BMP10, LIN7C, GPR146, TRPV3, NPRL2, MICALL2, OR6A2, FPGS, MRPS18A, LUC7L, ANKRD39, ANKRD23, PRIM1, PRH1, TAS2R14, RPS8, RASSF6, CBR3, RIT2, TMEM92, IGFALS, MAP4K5, TAF11L14,
HIRA, IL3RA, AGR2, NUTM2F, ANKAR, PXYLP1, FGF5, CLEC3A, PIGU, VCAM1, CYTH4, MIPOL1, MAGEB4, PANX3, ENAM, KCTD9, RMI2, POLE2, TPRX2, PMP22, TXLNB, VCP, LHX5, UTP14A, TRAF1

Gene list: MAFG::NFE2L1
Link: https://jaspar.elixir.no/matrix/MA0089.3
